branched-chain-amino-acid:2-oxoglutarate transaminase activity
Candida tropicalis MYA-3404, Gene Ontology annotations

Catalysis of the reaction: a branched-chain amino acid (L-leucine, L-isoleucine and L-valine) + 2-oxoglutarate = L-glutamate + a 2-oxocarboxylate derived from the branched-chain amino acid.

Identifier: GO:0004084
Synonyms: branched-chain amino acid aminotransferase activity; branched-chain-amino-acid transaminase activity
Parent terms: is a amino acid transaminase activity
Aspect: molecular function
Evidence codes: IEA electronic annotation

Genes annotated directly (2):
- BAT21 (branched-chain-amino-acid transaminase): enables, IEA
- BAT22 (Bat22p): enables, IEA
